# nucleoplasm part

Organism: Homo sapiens
Source: Harmonizome dataset GO Cellular Component Annotations 2015
Set type: cellular component

Any constituent part of the nucleoplasm, that part of the nuclear content other than the chromosomes or the nucleolus. (Gene Ontology, GO_0044451)

Genes (643):
ABITRAM ACIN1 ACTB ACTL6A AEBP2 AFF1 AFF2 AFF4 AK6 AKAP17A ALKBH5 ALYREF ANKRD2 ANKS1B APBB1 APEX1 APPL1 APPL2 ARL6IP4 ASH2L ATPAF2 ATR ATRX ATXN1 ATXN2L
ATXN7L3 BACC1 BASP1 BLM BMAL1 BRD1 BRD4 BRD8 BRMS1 BRMS1L BRPF1 BRPF3 CASC3 CASP8AP2 CBX4 CBX5 CBY1 CCNC CCNH CCNL1 CCNL2 CCNQ CCNT1 CD2BP2 CDC45
CDC5L CDC73 CDK12 CDK13 CDK2 CDK7 CDK8 CDK9 CHD3 CHD4 CHD5 CHD6 CHD8 CHEK2 CHFR CHTOP CIART CIITA CIRSR CLK2 CLK3 CLP1 COIL COP1 CPSF1
CPSF2 CPSF3 CPSF4 CPSF6 CPSF7 CRCP CREBBP CRNKL1 CSNK1A1 CSNK2A1 CSTF2 CTR9 CWC22 CXXC1 DAPK3 DAXX DDX1 DDX20 DDX39B DDX3X DDX42 DDX46 DGKQ DKC1 DMAP1
DPY30 DR1 DUSP11 DYRK1A E2F6 EAF1 EAF2 EDF1 EED EFTUD2 EIF3E EIF4A3 EIF4ENIF1 ELF4 ELL ELL2 ELL3 ELOB ELOC ELP1 ELP2 ELP3 ELP4 ENY2 EP300
EP400 EPC1 EPC2 ERCC1 ERCC2 ERCC3 ERCC4 ERCC5 ERCC6 EZH1 EZH2 FAAP100 FAAP20 FAAP24 FAM76B FANCA FANCB FANCC FANCE FANCF FANCG FANCL FANCM FBL FIP1L1
FRG1 FTO FYTTD1 GAR1 GATAD2A GATAD2B GEMIN2 GEMIN4 GEMIN5 GEMIN6 GEMIN7 GEMIN8 GFI1 GLI2 GLI3 GLIS2 GTF2A1 GTF2A1L GTF2A2 GTF2E2 GTF2F1 GTF2F2 GTF2H1 GTF2H3 GTF2H4
HCFC1 HDAC1 HDAC10 HDAC11 HDAC2 HDAC3 HDAC4 HDAC5 HDAC6 HDAC7 HDAC8 HDAC9 HEY2 HIF1A HINFP HINT1 HIPK1 HIPK2 HIPK3 HIRA HNRNPM HR HSPB7 ICE1 ICE2
IFI16 IKBKE ING2 ING3 ING4 ING5 INO80C INTS1 INTS10 INTS11 INTS12 INTS2 INTS3 INTS4 INTS5 INTS6 INTS7 INTS8 INTS9 ISG20 JADE1 JADE2 JADE3 JARID2 KANSL1
KANSL1L KANSL2 KANSL3 KAT14 KAT2A KAT2B KAT5 KAT6A KAT6B KAT7 KAT8 KDM6A KLHL20 KMT2A KMT2B KMT2C KMT2D KMT2E LAS1L LEO1 LIN52 LMNA LRCH4 LSG1 LSM10
LUC7L2 LUC7L3 MACROH2A1 MACROH2A2 MAGOH MAML1 MAML2 MAML3 MAP3K7 MAPK7 MAX MBD1 MBD2 MBD3 MBIP MCRS1 MDM2 MEAF6 MECOM MED1 MED10 MED11 MED12 MED12L MED13
MED13L MED14 MED15 MED16 MED17 MED18 MED19 MED20 MED21 MED22 MED23 MED24 MED26 MED27 MED28 MED29 MED30 MED31 MED4 MED6 MED7 MED8 MED9 MEF2C MEN1
MEOX2 METTL3 MGA MKNK2 MLIP MLLT1 MLLT3 MMS19 MMS22L MNAT1 MORC3 MORF4L1 MRGBP MSL1 MSL2 MSL3 MTA1 MTA2 MTDH MTF2 MTOR MYO6 N4BP1 NACC1 NACC2
NBN NCOA6 NCOR1 NCOR2 NEK6 NELFA NELFB NELFCD NELFE NFE2 NHP2 NOC3L NOLC1 NONO NOP10 NOP58 NPAT NR2C1 NRIP1 NSMCE2 NSRP1 NUDT21 NUFIP1 NXF1 NXF3
NXT1 OGG1 OGT OIP5 PAF1 PAGR1 PARK7 PATL1 PAXIP1 PCF11 PCGF2 PELP1 PEX2 PHAX PHC1 PHF1 PHF12 PHF19 PHF20 PHF21A PHF5A PIAS1 PIAS2 PIAS4 PIN1
PIP5K1A PLCB1 PLRG1 PML PNISR PNN POLDIP3 POLE3 POLE4 POLR1C POLR1D POLR2A POLR2B POLR2C POLR2D POLR2E POLR2F POLR2G POLR2H POLR2I POLR2J POLR2K POLR2L POLR2M POLR3A
POLR3B POLR3C POLR3D POLR3F POLR3G POLR3GL POLR3H POLR3K POU4F2 PPARGC1A PPARGC1B PPIG PPIH PPP1CA PPP1CB PPP1CC PPP1R8 PQBP1 PRPF18 PRPF19 PRPF3 PRPF31 PRPF4 PRPF40A PRPF40B
PRPF6 PRPF8 PSKH1 PSME4 PSPC1 PTEN PYHIN1 RAD51 RB1 RBBP4 RBBP5 RBBP7 RBM11 RBM25 RBM27 RBM39 RBM4 RBM8A RCHY1 RDM1 RECQL5 RERE RFWD3 RGS14 RING1
RNF2 RNF34 RNF4 RNF6 RNPS1 RPA1 RPA2 RPAIN RPAP2 RPRD1A RPRD1B RPRD2 RREB1 RSRC1 RTF1 RUVBL1 RUVBL2 SALL1 SALL2 SAP130 SAP18 SAP30 SARNP SART1 SART3
SATB1 SATB2 SEM1 SENP2 SENP3 SETD1A SETD1B SF3A3 SF3B1 SFPQ SGF29 SHQ1 SIN3A SIN3B SINHCAF SIRAL1 SIRT1 SKI SKIC8 SLU7 SMC5 SMC6 SMNDC1 SNRNP70 SNRPC
SNW1 SON SP100 SP140 SP3 SPOP SPRTN SPTBN4 SQSTM1 SRP54 SRRM1 SRRM2 SRSF1 SRSF10 SRSF2 SRSF4 SRSF5 SRSF6 SRY SS18L1 STK38 STRA13 SUDS3 SUMO1 SUMO2
SUMO3 SUPT20H SUPT20HL2 SUPT3H SUPT4H1 SUPT5H SUPT7L SUZ12 TADA1 TADA2A TADA2B TADA3 TAF1 TAF10 TAF11 TAF12 TAF13 TAF1L TAF2 TAF3 TAF4 TAF4B TAF5 TAF5L TAF6
TAF6L TAF7 TAF7L TAF8 TAF9 TAF9B TAL1 TARDBP TBL1X TBL1XR1 TBL1Y TBP TBPL1 TBX15 TCEA2 TCF7L2 TDG TDP2 TENM1 TERT TEX10 TFIP11 TGS1 THAP1 THAP7
THOC1 THOC2 THOC3 THOC5 THOC6 THOC7 THRAP3 TIMM50 TOE1 TOLLIP TONSL TOP3A TOPBP1 TOPORS TP53 TP53INP1 TP53INP2 TRIM16 TRIM22 TRIM27 TRIM37 TRIM69 TRIM8 TRRAP TTF2
TUT1 U2AF1L4 U2AF2 UBAP2L UBE2I UBN1 UBOX5 URI1 USP22 USP51 USP7 USPL1 WAC WBP11 WBP4 WDFY3 WDR33 WDR5 WDR82 WRAP53 WT1 WTAP XPO1 YEATS2 YEATS4
YLPM1 YTHDC1 ZBTB1 ZBTB16 ZC3H14 ZC3H8 ZCCHC12 ZMIZ1 ZMYM2 ZNF217 ZNF335 ZNF473 ZNF496 ZNF638 ZNF768 ZNF830 ZPR1 ZZZ3

Link: http://amigo.geneontology.org/amigo/term/GO:0044451
